T-cell non-Hodgkin lymphoma
Saccharomyces cerevisiae S288C, Alliance of Genome Resources disease annotations

A non-Hodgkin lymphoma of T-cell lineage.

Identifier: DOID:0081312
Synonyms: T-Cell Lymphoma; T-Cell Lymphomas
Parent terms: is a non-Hodgkin lymphoma
Child terms with annotated genes: mature T-cell and NK-cell lymphoma (2); peripheral T-cell lymphoma (1); nasal type extranodal NK/T-cell lymphoma (1); T-cell acute lymphoblastic leukemia (12); acute biphenotypic leukemia (1)
Evidence codes: IEA electronic annotation

Associated genes (2):
- JHD1: implicated via orthology, IEA based on Kdm2b (Rno)
- SET2 (histone methyltransferase SET2): implicated via orthology, IEA based on SETD2 (Hsa)

Further genes annotated to more specific terms (15):
BAS1, DOT1, GCY1, GRE3, NUP100, NUP116, NUP145, RPL10, RPL11A, RPL11B, RPL5, SOD2, STE6, YJR096W, YPR1
